NONHSAG011014
Homo sapiens, miEAA, NPInter mature

microRNAs (3):
- hsa-miR-145-3p
- hsa-miR-224-5p
- hsa-miR-5195-3p
